Organism: Xenopus laevis
Source: Gene Ontology annotations
Aspect: biological process
Evidence codes: IEA electronic annotation; ISS sequence or structural similarity

Genes annotated directly: acts upstream of or within, IEA (62):
kcna5.L kctd5.L kctd16.L kctd18.S kctd18.L kcnc1.S kctd14.S kcnd3.L kcnv2.L kctd4.L kctd6.L shkbp1.L kcng4.L kcna1.L kctd9.S kctd2.L kcng2.S kcna6.L kcns1.L kcna6.S kcna3.S kcng2.L kcnd1.S kcna10.L tnfaip1.L
kctd9.L kcna3.L kcna10.S kcna4.S kcnf1.S kcna7.L kcng3.L kctd12.S kcnb2.S kctd3.L kcna1.S kctd6.S prnp.S kcnc3.L kcna2.L kcnc2.S kctd17.S kctd15.L kctd4.S kcnv1.L prnp.L kctd2.S kcnrg.L kcnb1.S kcna7.S
kcng4.S kctd1.L kcns3.S kctd8.S kcnf1.L kctd12.L kcng3.S kctd10.L kctd7.S kctd15.S kcnd3.S kcna2.S

Genes annotated directly: acts upstream of or within, ISS (7):
rbmx.S spast.S trim72.L tifa.S jmjd6.S jmjd6.L blm.S

Further genes annotated to more specific terms (13):
- usp16.L (ubiquitin specific peptidase 16 L homeolog)
- samhd1.L (SAM domain and HD domain 1 L homeolog)
- vasp.L (vasodilator stimulated phosphoprotein L homeolog)
- ssbp1.S (single-stranded DNA binding protein 1, mitochondrial S homeolog)
- evl.L (Enah/Vasp-like L homeolog)
- ssbp1.L (single-stranded DNA binding protein 1, mitochondrial L homeolog)
- crtc3.L (CREB regulated transcription coactivator 3 L homeolog)
- crtc2.S (CREB regulated transcription coactivator 2 S homeolog)
- evl.S (Enah/Vasp-like S homeolog)
- crtc1.L (CREB regulated transcription coactivator 1 L homeolog)
- tdo2.L (tryptophan 2,3-dioxygenase L homeolog)
- crtc1.S (CREB regulated transcription coactivator 1 S homeolog)
- crtc3.S (CREB regulated transcription coactivator 3 S homeolog)

GO term: protein homooligomerization
The process of creating protein oligomers, compounds composed of a small number, usually between three and ten, of identical component monomers. Oligomers may be formed by the polymerization of a number of monomers or the depolymerization of a large protein polymer.
Identifier: GO:0051260
Synonyms: protein homooligomer assembly; protein homooligomer biosynthesis; protein homooligomer biosynthetic process; protein homooligomer formation
Parent terms: is a protein complex oligomerization
Child terms with annotated genes: protein homotetramerization (13)
